Organism: Candida albicans SC5314
Source: Gene Ontology annotations
Aspect: biological process
Evidence codes: IBA biological aspect of ancestor

Genes annotated directly (1):
- CAALFM_C306110CA (NADH/NAD(+) kinase): involved in, IBA

GO term: NADP+ biosynthetic process
The chemical reactions and pathways resulting in the formation of nicotinamide adenine dinucleotide phosphate (NADP+) from NAD+. NADP+ is a coenzyme that interconverts with its reduced form, NADPH, in many redox and biosynthetic reactions.
Identifier: GO:0006741
Synonyms: NADP (oxidized) biosynthesis; NADP (oxidized) biosynthetic process; NADP (reduced) biosynthesis; NADP (reduced) biosynthetic process; NADP anabolism; NADP biosynthesis
Parent terms: is a purine nucleotide biosynthetic process; is a NADP+ metabolic process; is a nicotinamide nucleotide biosynthetic process; is a NAD+ metabolic process
